Set: Increased CSF lactate
Species: Homo sapiens
Database: Enrichr library DisGeNET
Set type: genes associated with a disease
Resource: https://www.disgenet.org

Genes (60):
- AIFM1 (apoptosis inducing factor mitochondria associated 1)
- BCS1L (BCS1 ubiquinol-cytochrome c reductase complex chaperone)
- COA5 (cytochrome c oxidase assembly factor 5)
- COA7 (cytochrome c oxidase assembly factor 7)
- COA8 (cytochrome c oxidase assembly factor 8)
- COX10 (cytochrome c oxidase assembly factor heme A:farnesyltransferase COX10)
- COX14 (cytochrome c oxidase assembly factor COX14)
- COX15 (cytochrome c oxidase assembly factor COX15)
- COX20 (cytochrome c oxidase assembly factor COX20)
- COX6B1 (cytochrome c oxidase subunit 6B1)
- ECHS1 (enoyl-CoA hydratase, short chain 1)
- FASTKD2 (FASTK mitochondrial RNA regulator 2)
- FOXRED1 (FAD dependent oxidoreductase domain containing 1)
- GFM1 (G elongation factor mitochondrial 1)
- HTRA2 (HtrA serine peptidase 2)
- LRPPRC (leucine rich pentatricopeptide repeat containing)
- MDH2 (malate dehydrogenase 2)
- MT-TN (mitochondrially encoded tRNA asparagine)
- MT-TS1 (mitochondrially encoded tRNA serine 1 (UCN))
- MTFMT (mitochondrial methionyl-tRNA formyltransferase)
- MTRFR (mitochondrial translation release factor in rescue)
- NAXE (NAD(P)HX epimerase)
- NDUFA1 (NADH:ubiquinone oxidoreductase subunit A1)
- NDUFA10 (NADH:ubiquinone oxidoreductase subunit A10)
- NDUFA11 (NADH:ubiquinone oxidoreductase subunit A11)
- NDUFA12 (NADH:ubiquinone oxidoreductase subunit A12)
- NDUFA2 (NADH:ubiquinone oxidoreductase subunit A2)
- NDUFA9 (NADH:ubiquinone oxidoreductase subunit A9)
- NDUFAF1 (NADH:ubiquinone oxidoreductase complex assembly factor 1)
- NDUFAF2 (NADH:ubiquinone oxidoreductase complex assembly factor 2)
- NDUFAF3 (NADH:ubiquinone oxidoreductase complex assembly factor 3)
- NDUFAF4 (NADH:ubiquinone oxidoreductase complex assembly factor 4)
- NDUFAF5 (NADH:ubiquinone oxidoreductase complex assembly factor 5)
- NDUFAF6 (NADH:ubiquinone oxidoreductase complex assembly factor 6)
- NDUFB3 (NADH:ubiquinone oxidoreductase subunit B3)
- NDUFB9 (NADH:ubiquinone oxidoreductase subunit B9)
- NDUFS1 (NADH:ubiquinone oxidoreductase core subunit S1)
- NDUFS2 (NADH:ubiquinone oxidoreductase core subunit S2)
- NDUFS3 (NADH:ubiquinone oxidoreductase core subunit S3)
- NDUFS4 (NADH:ubiquinone oxidoreductase subunit S4)
- NDUFS6 (NADH:ubiquinone oxidoreductase subunit S6)
- NDUFS7 (NADH:ubiquinone oxidoreductase core subunit S7)
- NDUFS8 (NADH:ubiquinone oxidoreductase core subunit S8)
- NDUFV1 (NADH:ubiquinone oxidoreductase core subunit V1)
- NDUFV2 (NADH:ubiquinone oxidoreductase core subunit V2)
- NUBPL (NUBP iron-sulfur cluster assembly factor, mitochondrial)
- PDHA1 (pyruvate dehydrogenase E1 subunit alpha 1)
- PET100 (PET100 cytochrome c oxidase chaperone)
- RARS2 (arginyl-tRNA synthetase 2, mitochondrial)
- RMND1 (required for meiotic nuclear division 1 homolog)
- SCO1 (synthesis of cytochrome C oxidase 1)
- SCO2 (synthesis of cytochrome C oxidase 2)
- SDHA (succinate dehydrogenase complex flavoprotein subunit A)
- SLC25A19 (solute carrier family 25 member 19)
- SURF1 (SURF1 cytochrome c oxidase assembly factor)
- TACO1 (translational activator of cytochrome c oxidase I)
- TIMMDC1 (translocase of inner mitochondrial membrane domain containing 1)
- TMEM126B (transmembrane protein 126B)
- TRMT10C (tRNA methyltransferase 10C, mitochondrial RNase P subunit)
- TXN2 (thioredoxin 2)
